microRNA set: cellular aromatic compound metabolic process (GO:0006725)
Species: Mus musculus
Database: miEAA, GO Annotations indirect mature

microRNAs (1):
- mmu-miR-320-3p
